Mitotic Cell Cycle Checkpoint Signaling (GO:0007093)
Homo sapiens, Enrichr library GO Biological Process 2026

Set type: genes annotated to a Gene Ontology biological process
Resource: http://www.geneontology.org/

Genes (27):
ZFYVE19 INTS3 AURKB CHFR CDK5RAP3 CHEK1 UIMC1 PABIR1 VPS4A BRCA1 INIP MRE11 BABAM2 BARD1 NABP1 ETAA1 NBN BABAM1 NABP2 BRCC3 CHMP4C ATR RAD50 RBBP8 ABRAXAS1
PLK3 SETMAR
